Endothelial cells, Pulmonary
Mus musculus, singleCellBase

Papers: Human-Specific NOTCH2NL Genes Affect Notch Signaling and Cortical Neurogenesis
Tissue: Pulmonary

Markers, PMID 29858212 (2):
- Pecam1 (platelet/endothelial cell adhesion molecule 1)
- Cdh5 (cadherin 5)
